Organism: Homo sapiens
Source: Enrichr library Tissue Protein Expression from ProteomicsDB
Set type: proteins with high abundance in a cell line or tissue by mass spectrometry
Resource: https://www.proteomicsdb.org/

Genes (301):
ABCA7 ABCC10 ACHE ACTRT1 ADCY2 ADGRF3 ADTRP AGGF1 ALOX15B AMOTL1 ANKRD23 ANKRD29 ANKRD60 AREG ARHGAP24 ARHGAP39 ARPP21 ASNSD1 ATP1A4 ATP5MC3 AZIN1 B3GALNT1 B4GALNT1 BBLN BEND5
BEST3 BEST4 BMP1 BMP15 BMP2KL BMP5 BMX BRDT BSN BTBD17 BTRC C12orf56 CAPNS2 CATR1 CBFA2T3 CBLC CCDC120 CCDC26 CCDC78 CCDC85A CCDC9B CCNB3 CCND3 CD83 CDC42EP5
CDCA3 CDH9 CDK15 CEACAM20 CENPN CEP120 CEP126 CFAP20DC CHI3L2 CIMIP5 CLEC1B COL9A3 CPA1 CYP11B1 CYP27B1 CYP4Z1 DAPL1 DCAF10 DDX4 DEF8 DGKI DHDDS DISP2 DMKN DNAAF3
DPY19L2 DRAM2 DTX1 DUOX1 DYNC2I1 DZANK1 E2F2 ECM2 EDDM3A EGFL7 ENC1 EP400P1 EPC2 EXTL3 FAM149B1 FAM182A FAM20A FAM43A FBF1 FBXL19 FBXO40 FBXO9 FGD2 FLRT3 FRAS1
FREM2 FRS2 FST FYB2 GAS2L3 GDF5-AS1 GJA4 GJD2 GLIS1 GNA15 GNG13 GREB1 GRID1 GRIN2D GTF2IRD1 HCRTR1 HECTD2 HERPUD2 HESX1 HIPK1 HLA-DOA HPCAL4 IDO2 IER5L IFFO2
IGDCC3 IHO1 IL17RC IL1A IL1B IMMP1L INSRR IP6K2 IRX4 JAG1 JRK KCTD19 KLHL26 KLK14 KLK5 KLK7 KRT24 KRT76 KRTDAP LACC1 LGI2 MCF2 MGAT4B MLIP MNX1
MYCBPAP MYH3 MYH6 MYO3B NEK10 NINL NOTCH1 NPAS1 NUDT7 NWD1 OR52B4 OR6A2 OTUB2 OTUD7A OVOS2P PABPC1L PAPPA2 PARD6G PCDHA3 PCSK1 PDE4A PDILT PEX39 PGAM4 PHACTR3
PHLDB3 PHOSPHO1 PIK3R5 PILRA PIP5KL1 PLCH2 PLEKHG3 PLEKHG5 PLEKHH3 PLEKHM1 PLK4 PNMA8B PNRC1 PODNL1 POLI POMT1 POMT2 PPM1D PRDM8 PRELID1 PRMT8 PRSS38 PRSS42P PSKH2 PTCD2
PTGS2 PTPRD QRFPR RAET1G RANBP17 RAPGEF4 RASGRF1 RASGRF2 RASSF7 RBM18 RC3H2 REXO6P RGS22 RHOU RHPN1 RNASE7 RNF146 RRAGB RUBCN RUFY4 SACK1E SACK1F SAMD15 SAMD4A SAXO2
SCAI SCN3A SDK2 SH3BGR SH3GL2 SHOX2 SIGLEC8 SLC10A2 SLC28A3 SLC2A2 SLC35E3 SLC39A2 SLC45A2 SLC46A2 SLC49A4 SLC9A3 SLC9C2 SMARCD3 SNPH SOX4 SPAG6 SPHKAP SPRY2 SPTSSB SREBF1
SRY SWT1 SYT7 SYTL5 TAF7L TASP1 TCF21 TDRD1 TENT4A TGM6 THRA THSD4 TICRR TIGD1 TIGD4 TMC7 TMEM129 TMEM132B TMEM232 TMPRSS2 TNFAIP3 TP63 TRIM15 TRIM37 TRIM7
TRPC4AP TRPV3 TSPOAP1 UGT2B10 UGT2B4 ULBP2 UROC1 VWA3A WHR1 XPR1 ZBTB4 ZCCHC17 ZFHX4 ZKSCAN2 ZNF121 ZNF236 ZNF295-AS1 ZNF32 ZNF408 ZNF43 ZNF44 ZNF528 ZNF639 ZNF653 ZNF792
ZSCAN5A

Gene set: HMEpC cell
